Organism: Homo sapiens
Source: miEAA, miRTarBase mature

microRNAs (1):
hsa-miR-124-3p

microRNA set: ASPRV1
